Disease: short stature-delayed bone age due to thyroid hormone metabolism deficiency
Species: Homo sapiens
Database: GenCC gene-disease validity submissions
Identifier: MONDO:0012332

Genes (1):
- SECISBP2 (SECIS binding protein 2): supportive (autosomal recessive, Orphanet) PMID:16228000 PMID:19602558
